PRDM12 (PR/SET domain 12)
Homo sapiens, ChEA3 tissue library, upper GI

Content: genes co-expressed with the factor in samples of this tissue

Co-expressed genes (300):
CTXN3, HNRNPA3P4, RPS7P7, RP11-279E1.1, P2RY4, WI2-2373I1.1, LARP1BP3, MTATP6P3, PGM5P4, AC006195.2, VN1R82P, CTC-303L1.1, CCR12P, CT45A2, CTB-31N19.4, RP11-526K21.2, POU4F2, ARL4AP2, AOX3P, PPP1R3A, RPL12P44, RPL31P54, LLNLR-285B5.1, RP11-577H5.5, PAX4,
RP11-188C12.2, RP11-432B6.3, MCHR1, RP11-492I2.1, RP11-550C4.4, OR7E13P, SETP12, GABRR3, AC110299.5, RPL7P26, RP11-23F23.3, HOXC11, CRYGD, HMCES, LEKR1, LSMEM1, RPL12P15, RP13-395E19.4, WDR53, CTXN2, FAM86C2P, LRRC73, CTD-2224J9.4, ZNF732, RP11-329A14.1,
ZMPSTE24, DMRTA2, TEKT4, CHAC2, SPCS2P4, SYN3, FAM178B, ANO3, ASB12, CCT5, RP11-368M16.6, AL078584.1, NOLC1, OR7E14P, PRSS40A, WNT7A, RP11-214O14.1, HSPD1, SSU72L2, CCT6A, UBXN2B, SSU72L5, ANKRD33, COL22A1, RPL21P136,
HMX1, TMEM132E, IQCJ-SCHIP1, AL021546.6, KRT8P14, XRCC6P2, PYCR3, SYCE2, TRIP13, CCT5P2, HOXD11, CCDC110, PLS3, VAX2, LRRC43, MYBL2, YBX1, GJA3, YBX1P2, TEX19, RP11-244F12.1, NEK2P4, RP11-989E6.13, AKAP8, POTEF,
FIBCD1, GOT2, AC096664.1, ANXA2P1, RP11-690G19.4, SLC9A3P2, KRT86, OSBPL11, SSTR5, CDH3, HOXD13, HNRNPA3P12, EIF5A, RP11-1267H10.2, ULBP3, TLX1, KIF23, SPANXC, KDM2B, UBQLN4P1, SHISAL2B, LHX3, ALX4, ACTBP1, KRT9,
GLE1, LPCAT1, YWHAZP2, SRP9P1, PSPHP1, CAV1, FSCN1, MCM7, RP11-447H19.1, SNRPFP1, SDHC, RBM12, HMGA1P1, TUBB4B, RP11-262H14.5, SCD, XRCC6P5, CSE1L, CEP55, ACTBP2, RP11-146E13.5, HSPE1P3, TGFA, LRFN1, EGFR,
CHCHD2P8, WNT7B, KRT8P18, CHML, KLK14, EEF1A1P16, CHCHD2P2, SPANXA1, SPANXA2, KRT8P7, GAPDHP58, NECAB2, HSPD1P5, RP11-540B6.2, NRG1, HTR6, RP11-61N20.3, RANP6, EIF4A1P7, KRT18P28, KRT8P13, SCDP1, VOPP1, YWHAZP4, YWHAG,
TSSK6, NKX1-2, FOXM1, ACTL8, COL17A1, PKMP5, GAPDHP65, NUCLEOLIN, SLC25A5P5, KPNA2, ABHD17AP4, GAPDHP38, CYP21A1P, TIGD3, C1QL4, RP11-603B24.2, TMEM125, PAX7, RP5-961K14.1, HMGB3P17, AJUBA, NSUN2, AC097711.1, EIF5AP4, MYOF,
BZW1P2, LAPTM4B, PFN1, HNRNPA3P10, RP11-216L13.21, PLK1, DUSP5P1, RP11-815J4.7, TCAF2P1, FAM201B, GAPDHP69, RP11-630I5.1, PXN, HOXD12, LMNA, PPIAP9, RP11-500M8.7, TSSK5P, ANLN, ALG1L6P, SAPCD2, HNRNPK, CRYBB2, EIF3B, RANP1,
EIF2S2, POTEKP, PKM, PTBP1, EIF4A1P10, VAV2, AHCY, KRT8P48, SLC7A5, HNRNPA3P1, MTX1LP, GEMIN8P4, RANGAP1, FAM53A, RP4-641G12.4, PSME2P2, HOXC10, KRT8P8, INHA, HNRNPA1P8, PRPS1P2, OR2AG2, FERMT1, AC078899.1, ARTN,
LMNB2, HDGF, EEPD1, ADGRG7, ANXA2P3, HOXC13, EEF1A2, AL691477.1, TEDC1, RP11-5P18.10, HNRNPA1P26, GNRHR2P1, ACTG1P15, HSP90AB1, ACTG1P19, RP11-390G14.1, DDX28, KLK6, CTD-2033A16.2, WNT3A, SNX5P1, EIF4H, KLK9, SENP3-EIF4A1, NONO,
HSPE1-MOB4, CHCHD2, TMEM106C, CDC25B, OLR1, KCND2, MCM2, ATP6V1C1, TUBB2BP1, EEF1A1P26, GAPDHP29, MCM4, LDHA, RP11-69M1.3, RP11-9L18.2, GAPDHP21, POLD2P1, MSN, DARS2, PDLIM1, PADI3, KRT74, CGB8, CTC-512J14.7, RP11-571M6.15
